microRNA set: FMN transmembrane transporter activity (GO:0044610)
Species: Homo sapiens
Database: miEAA, GO Annotations indirect mature

microRNAs (10):
- hsa-miR-4496
- hsa-miR-2276-5p
- hsa-miR-6892-3p
- hsa-miR-4768-3p
- hsa-miR-196a-5p
- hsa-miR-526b-5p
- hsa-miR-766-5p
- hsa-miR-4433a-3p
- hsa-miR-642a-5p
- hsa-miR-4469
